Lactobacillus jensenii: curated Gene Ontology annotations
Source: UniProt-GOA
Evidence codes: EXP inferred from experiment

(S)-2-hydroxy-acid oxidase activity (molecular function, GO:0003973)
- F6H94_08130 (L-lactate oxidase): enables, EXP PMID:34555022

L-lactate oxidase activity (molecular function, GO:0120572)
- F6H94_08130: enables, EXP PMID:34555022
